Relations of Homo sapiens RPAP1 in MSigDB transcription factor motif sets, through Pathway Commons

RPAP1 has its expression controlled by ELK1; MTF1.